GO term: formate-tetrahydrofolate ligase activity
Species: Candida tropicalis MYA-3404
Database: Gene Ontology annotations
Description: Catalysis of the reaction: ATP + formate + tetrahydrofolate = ADP + phosphate + 10-formyltetrahydrofolate.
Identifier: GO:0004329
Synonyms: 10-formyl-THF synthetase activity
Parent terms: is a ligase activity, forming carbon-nitrogen bonds
Aspect: molecular function
Evidence codes: IEA electronic annotation

Genes annotated directly (1):
- MIS11 (trifunctional formate-tetrahydrofolate ligase/methenyltetrahydrofolate cyclohydrolase/methylenetetrahydrofolate dehydrogenase): enables, IEA
